# Machado-Joseph disease type 3

Organism: Homo sapiens
Source: Orphanet rare diseases and associated genes

Machado-Joseph disease type 3 is a subtype of Machado-Joseph disease (SCA3/MJD) of milder severity characterized by late onset, slower progression, and peripheral amyotrophy.

Associated genes (1):
- ATXN3 (ataxin 3): disease-causing germline mutation(s)

Identifier: ORPHA:276244
Parent terms: is a Spinocerebellar ataxia type 3
